Organism: Homo sapiens
Source: Harmonizome dataset TargetScan Predicted Conserved microRNA Targets
Set type: microRNA
Association: target gene-microRNA associations predicted using conserved miRNA seed sequences
Measurement: association by computational motif search

Genes (2):
DGCR2, SMARCC2

Gene set: hsa-miR-1277
microRNA 1277. microRNAs (miRNAs) are short (20-24 nt) non-coding RNAs that are involved in post-transcriptional regulation of gene expression in multicellular organisms by affecting both the stability and translation of mRNAs. miRNAs are transcribed by RNA polymerase II as part of capped and polyadenylated primary transcripts (pri-miRNAs) that can be either protein-coding or non-coding. The primary transcript is cleaved by the Drosha ribonuclease III enzyme to produce an approximately 70-nt stem-loop precursor miRNA (pre-miRNA), which is further cleaved by the cytoplasmic Dicer ribonuclease to generate the mature miRNA and antisense miRNA star (miRNA*) products. The mature miRNA is incorporated into a RNA-induced silencing complex (RISC), which recognizes target mRNAs through imperfect base pairing with the miRNA and most commonly results in translational inhibition or destabilization of the target mRNA. The RefSeq represents the predicted microRNA stem-loop. [provided by RefSeq, Sep 2009] (NCBI Entrez Gene Database, 100302214)
Link: http://www.targetscan.org/cgi-bin/targetscan/vert_70/targetscan.cgi?mirg=hsa-miR-1277
